Organism: Homo sapiens
Source: miEAA, miRTarBase mature

microRNAs (3):
- hsa-miR-4279
- hsa-miR-5193
- hsa-miR-660-3p

microRNA set: CCDC107
